# COPII-coated vesicle budding

Organism: Mus musculus
Source: Gene Ontology annotations
Aspect: biological process
Evidence codes: IBA biological aspect of ancestor; IEA electronic annotation; ISO sequence orthology

The evagination of an endoplasmic reticulum membrane, resulting in formation of a COPII-coated vesicle.

Genes annotated directly (5):
- Sec13 (SEC13 homolog, nuclear pore and COPII coat complex component): involved in, IBA
- Sec23a (SEC23 homolog A, COPII coat complex component): involved in, IEA
- Sec23b (SEC23 homolog B, COPII coat complex component): involved in, IEA
- Vapa (vesicle-associated membrane protein, associated protein A): involved in, IEA; ISO
- Vapb (vesicle-associated membrane protein, associated protein B and C): involved in, ISO

Further genes annotated to more specific terms (34):
Mapk15, Sec31a, Trappc5, Lrrk2, Tbc1d20, Sec24c, Pef1, Trappc1, Trappc4, Sec16a, Sec31b, Mia2, Sec24a, Tfg, Trappc3, Trappc11, Mia3, Trappc2l, Klhl12, Trappc8, Surf4, Cideb, Sec24b, Pdcd6, Sar1b,
Rab1a, Sar1a, Trappc12, Scap, Trappc6a, Preb, Trappc2, Cul3, Sec24d

Identifier: GO:0090114
Parent terms: is a vesicle budding from membrane; part of endoplasmic reticulum to Golgi vesicle-mediated transport
Child terms with annotated genes: COPII vesicle coat assembly (22); COPII-coated vesicle cargo loading (19)
